glycerol 2-dehydrogenase (NADP+) activity
Saccharomyces cerevisiae S288C, Gene Ontology annotations

Catalysis of the reaction: glycerol + NADP+ = dihydroxyacetone + NADPH + H+.

Identifier: GO:0047953
Parent terms: is a oxidoreductase activity, acting on the CH-OH group of donors, NAD or NADP as acceptor
Aspect: molecular function
Evidence codes: IEA electronic annotation; IMP mutant phenotype

Genes annotated directly (1):
- GCY1 (glycerol 2-dehydrogenase (NADP(+)) GCY1): enables, IMP PMID:22979944; IEA
